Organism: Danio rerio
Source: Alliance of Genome Resources curated wild-type expression
Aspect: zebrafish anatomy

Genes expressed here (197):
- acsl1b: (Segmentation:20-25 somites, RNA in situ); (Pharyngula:Prim-5, RNA in situ); 1 more
- acta1b: (Segmentation:20-25 somites, RNA in situ) PMID:24212328
- acta2: (Pharyngula:Prim-5, RNA in situ); (Segmentation:20-25 somites, RNA in situ); 1 more
- adgrg6: (Segmentation:20-25 somites, RNA in situ); (Pharyngula:Prim-5, RNA in situ); 1 more
- adprhl1 (ADP-ribosylhydrolase like 1): (Segmentation:26+ somites, RNA in situ); (Segmentation:20-25 somites, RNA in situ); 1 more
- alcama: (Segmentation:26+ somites, RNA in situ); (Pharyngula:Prim-5, RNA in situ); 2 more
- aldoab: (Segmentation:20-25 somites, RNA in situ); (Segmentation:26+ somites, RNA in situ); 1 more
- alpl: (Segmentation:26+ somites, RNA in situ) PMID:32770041
- anxa11a: (Segmentation:20-25 somites, RNA in situ); (Pharyngula:Prim-5, RNA in situ); 1 more
- anxa11b (annexin A11b): (Segmentation:26+ somites, RNA in situ); (Segmentation:20-25 somites, RNA in situ); 1 more
- anxa6: (Segmentation:26+ somites, RNA in situ); (Pharyngula:Prim-5, RNA in situ); 1 more
- apobec2a: (Segmentation:26+ somites, RNA in situ); (Segmentation:20-25 somites, RNA in situ); 1 more
- arl4ab: (Segmentation:20-25 somites, RNA in situ); (Pharyngula:Prim-5, RNA in situ); 1 more
- asb2b: (Pharyngula:Prim-5, RNA in situ); (Segmentation:26+ somites, RNA in situ); 1 more
- asb5b: (Segmentation:20-25 somites, RNA in situ); (Segmentation:26+ somites, RNA in situ); 1 more
- atp1a1a.1: (Segmentation:20-25 somites, RNA in situ); (Segmentation:26+ somites, RNA in situ); 1 more
- atp1a1a.4: (Segmentation:26+ somites, RNA in situ); (Segmentation:20-25 somites, RNA in situ); 1 more
- atp1b1a: (Pharyngula:Prim-5, RNA in situ); (Segmentation:20-25 somites, RNA in situ); 1 more
- atp2a2a: (Segmentation:26+ somites, RNA in situ); (Segmentation:20-25 somites, RNA in situ); 1 more
- bag2: (Segmentation:20-25 somites, RNA in situ); (Pharyngula:Prim-5, RNA in situ); 1 more
- bambia: (Pharyngula:Prim-5, RNA in situ); (Segmentation:20-25 somites, RNA in situ); 1 more
- bcam: (Segmentation:20-25 somites, RNA in situ); (Pharyngula:Prim-5, RNA in situ); 1 more
- bin1b: (Segmentation:20-25 somites, RNA in situ); (Pharyngula:Prim-5, RNA in situ); 1 more
- bmp4: (Pharyngula:Prim-5, RNA in situ); (Segmentation:26+ somites, RNA in situ); 9 more
- btg1: (Pharyngula:Prim-5, RNA in situ); (Segmentation:20-25 somites, RNA in situ); 1 more
- casq2: (Segmentation:20-25 somites, RNA in situ); (Segmentation:26+ somites, RNA in situ); 1 more
- casz1: (Pharyngula:Prim-5, RNA in situ); (Segmentation:20-25 somites, RNA in situ); 1 more
- ccdc80: (Segmentation:20-25 somites, RNA in situ); (Pharyngula:Prim-5, RNA in situ); 1 more
- cd151: (Segmentation:26+ somites, RNA in situ); (Segmentation:20-25 somites, RNA in situ); 1 more
- cd9a: (Segmentation:26+ somites, RNA in situ); (Pharyngula:Prim-5, RNA in situ); 1 more
- cdx1b: (Segmentation:20-25 somites, RNA in situ) PMID:33197427
- chrm2a (cholinergic receptor, muscarinic 2a): (Pharyngula:Prim-5, RNA in situ); (Segmentation:26+ somites, RNA in situ); 1 more
- ckma: (Segmentation:26+ somites, RNA in situ); (Pharyngula:Prim-5, RNA in situ); 1 more
- clec19a: (Pharyngula:Prim-5, RNA in situ); (Segmentation:20-25 somites, RNA in situ); 1 more
- clic2: (Segmentation:20-25 somites, RNA in situ); (Segmentation:26+ somites, RNA in situ); 1 more
- col15a1b: (Segmentation:20-25 somites, RNA in situ); (Segmentation:26+ somites, RNA in situ); 1 more
- crip2: (Segmentation:26+ somites, RNA in situ); (Segmentation:20-25 somites, RNA in situ) PMID:18292601; 2 more
- csrp1a: (Segmentation:20-25 somites, RNA in situ) PMID:17592114
- ctsk: (Segmentation:20-25 somites, RNA in situ); (Pharyngula:Prim-5, RNA in situ); 1 more
- cux1b (cut like homeobox 1b): (Segmentation:26+ somites, RNA in situ); (Pharyngula:Prim-5, RNA in situ); 1 more
- cxxc5a: (Segmentation:20-25 somites, RNA in situ) PMID:27077543
- desma: (Pharyngula:Prim-5, RNA in situ); (Segmentation:26+ somites, RNA in situ); 1 more
- diabloa: (Pharyngula:Prim-5, RNA in situ); (Segmentation:20-25 somites, RNA in situ); 1 more
- dnaja: (Pharyngula:Prim-5, RNA in situ); (Segmentation:20-25 somites, RNA in situ); 1 more
- dsc2l: (Segmentation:20-25 somites, RNA in situ); (Segmentation:26+ somites, RNA in situ); 1 more
- efna1b: (Pharyngula:Prim-5, RNA in situ); (Segmentation:20-25 somites, RNA in situ); 1 more
- ehd1b: (Segmentation:20-25 somites, RNA in situ); (Segmentation:26+ somites, RNA in situ); 1 more
- eno3: (Segmentation:26+ somites, RNA in situ); (Segmentation:20-25 somites, RNA in situ); 1 more
- epb41l3b: (Segmentation:26+ somites, RNA in situ); (Segmentation:20-25 somites, RNA in situ); 1 more
- esama: (Segmentation:26+ somites, RNA in situ); (Pharyngula:Prim-5, RNA in situ); 1 more
- fbln2: (Pharyngula:Prim-5, RNA in situ); (Segmentation:20-25 somites, RNA in situ); 1 more
- fgf17: (Segmentation:20-25 somites, RNA in situ); (Segmentation:26+ somites, RNA in situ); 1 more
- fhl1a: (Segmentation:26+ somites, RNA in situ); (Segmentation:20-25 somites, RNA in situ); 1 more
- fhl1b: (Segmentation:26+ somites, RNA in situ); (Pharyngula:Prim-5, RNA in situ); 1 more
- fhl2a: (Segmentation:26+ somites, RNA in situ); (Segmentation:20-25 somites, RNA in situ); 1 more
- fhl2b: (Pharyngula:Prim-5, RNA in situ); (Segmentation:20-25 somites, RNA in situ); 1 more
- fli1: (Segmentation:20-25 somites, RNA in situ) PMID:17537802; (Segmentation:20-25 somites, RNA in situ) PMID:10357891
- fn1a (fibronectin 1a): (Segmentation:20-25 somites, RNA in situ) PMID:22182522
- ftr82: (Segmentation:26+ somites, RNA in situ); (Pharyngula:Prim-5, RNA in situ); 1 more
- gapdh: (Segmentation:20-25 somites, RNA in situ); (Segmentation:26+ somites, RNA in situ); 1 more
- gata5: (Segmentation:26+ somites, RNA in situ); (Segmentation:20-25 somites, RNA in situ); 2 more
- gata6: (Pharyngula:Prim-5, RNA in situ); (Segmentation:20-25 somites, RNA in situ) PMID:22750409; 2 more
- gipc2: (Pharyngula:Prim-5, RNA in situ); (Segmentation:26+ somites, RNA in situ); 1 more
- gnb5b: (Segmentation:26+ somites, RNA in situ); (Pharyngula:Prim-5, RNA in situ); 1 more
- got2b: (Segmentation:26+ somites, RNA in situ); (Segmentation:20-25 somites, RNA in situ); 1 more
- gpia: (Segmentation:20-25 somites, RNA in situ); (Pharyngula:Prim-5, RNA in situ); 1 more
- gpr22a: (Segmentation:26+ somites, RNA in situ); (Pharyngula:Prim-5, RNA in situ); 1 more
- gsna: (Segmentation:20-25 somites, RNA in situ); (Segmentation:26+ somites, RNA in situ); 1 more
- hadhaa: (Pharyngula:Prim-5, RNA in situ); (Segmentation:20-25 somites, RNA in situ); 1 more
- hand2: (Segmentation:20-25 somites, RNA in situ) PMID:22750409; (Segmentation:20-25 somites, RNA in situ); 3 more
- hapln1a: (Segmentation:26+ somites, RNA in situ) PMID:33616638; (Segmentation:20-25 somites, RNA in situ) PMID:33616638
- has2 (hyaluronan synthase 2): (Segmentation:20-25 somites, RNA in situ); (Segmentation:20-25 somites, RNA in situ) PMID:18267096; 4 more
- heg1: (Segmentation:26+ somites, RNA in situ); (Pharyngula:Prim-5, RNA in situ); 1 more
- hey2: (Segmentation:26+ somites, RNA in situ) PMID:17715064; (Segmentation:20-25 somites, RNA in situ) PMID:30355727
- hk1: (Segmentation:20-25 somites, RNA in situ); (Segmentation:26+ somites, RNA in situ); 1 more
- homer1b: (Segmentation:20-25 somites, RNA in situ); (Segmentation:26+ somites, RNA in situ); 1 more
- hsd11b2: (Pharyngula:Prim-5, RNA in situ); (Segmentation:26+ somites, RNA in situ); 1 more
- hspb12: (Segmentation:26+ somites, RNA in situ) PMID:23850773; (Segmentation:20-25 somites, RNA in situ) PMID:24140541
- hspb7: (Pharyngula:Prim-5, RNA in situ); (Segmentation:26+ somites, RNA in situ); 3 more
- id2b: (Pharyngula:Prim-5, RNA in situ); (Segmentation:26+ somites, RNA in situ); 1 more
- im:5546437: (Segmentation:20-25 somites, RNA in situ); (Pharyngula:Prim-5, RNA in situ); 1 more
- im:6894471: (Segmentation:26+ somites, RNA in situ); (Pharyngula:Prim-5, RNA in situ); 1 more
- im:7140810: (Segmentation:26+ somites, RNA in situ); (Segmentation:20-25 somites, RNA in situ); 1 more
- im:7145044: (Segmentation:26+ somites, RNA in situ); (Segmentation:20-25 somites, RNA in situ); 1 more
- im:7149055: (Segmentation:26+ somites, RNA in situ); (Pharyngula:Prim-5, RNA in situ); 1 more
- im:7151449: (Segmentation:26+ somites, RNA in situ); (Segmentation:20-25 somites, RNA in situ); 1 more
- im:7152121: (Pharyngula:Prim-5, RNA in situ); (Segmentation:20-25 somites, RNA in situ); 1 more
- itga3b: (Segmentation:26+ somites, RNA in situ); (Pharyngula:Prim-5, RNA in situ); 1 more
- jph2: (Pharyngula:Prim-5, RNA in situ); (Segmentation:26+ somites, RNA in situ); 1 more
- jun: (Segmentation:20-25 somites, RNA in situ); (Pharyngula:Prim-5, RNA in situ); 1 more
- kdrl: (Segmentation:20-25 somites, RNA in situ) PMID:17537802
- kiaa0513: (Segmentation:26+ somites, RNA in situ); (Segmentation:20-25 somites, RNA in situ); 1 more
- klhl24a: (Segmentation:26+ somites, RNA in situ) PMID:30715372
- lama4: (Pharyngula:Prim-5, RNA in situ); (Segmentation:26+ somites, RNA in situ); 1 more
- lama5: (Pharyngula:Prim-5, RNA in situ); (Segmentation:20-25 somites, RNA in situ); 1 more
- ldb3b: (Segmentation:26+ somites, RNA in situ); (Segmentation:20-25 somites, RNA in situ); 1 more
- ldha: (Segmentation:26+ somites, RNA in situ); (Segmentation:20-25 somites, RNA in situ); 1 more
- ldlrap1a (low density lipoprotein receptor adaptor protein 1a): (Segmentation:26+ somites, RNA in situ); (Segmentation:20-25 somites, RNA in situ); 1 more
- lft1: (Segmentation:20-25 somites, RNA in situ) PMID:17395172; (Segmentation:20-25 somites, RNA in situ) PMID:18222420; 4 more
- lft2: (Segmentation:20-25 somites, RNA in situ) PMID:18784369; (Segmentation:20-25 somites, RNA in situ) PMID:19284996; 22 more
- lpla: (Pharyngula:Prim-5, RNA in situ); (Segmentation:20-25 somites, RNA in situ); 1 more
- lrrfip1a: (Segmentation:20-25 somites, RNA in situ); (Segmentation:26+ somites, RNA in situ); 1 more
- mcamb: (Segmentation:20-25 somites, RNA in situ) PMID:28589943
- mdh1ab: (Segmentation:20-25 somites, RNA in situ); (Segmentation:26+ somites, RNA in situ); 1 more
- me2 (malic enzyme 2, NAD(+)-dependent, mitochondrial): (Pharyngula:Prim-5, RNA in situ); (Segmentation:26+ somites, RNA in situ); 1 more
- mef2aa: (Segmentation:26+ somites, RNA in situ); (Pharyngula:Prim-5, RNA in situ); 1 more
- mef2ca: (Segmentation:26+ somites, RNA in situ); (Pharyngula:Prim-5, RNA in situ); 3 more
- mef2cb: (Segmentation:26+ somites, RNA in situ) PMID:21466801; (Segmentation:20-25 somites, RNA in situ) PMID:30355727; 2 more
- meis2b: (Pharyngula:Prim-5, RNA in situ); (Segmentation:20-25 somites, RNA in situ); 1 more
- mical2b: (Pharyngula:Prim-5, RNA in situ); (Segmentation:20-25 somites, RNA in situ); 1 more
- mlf1: (Segmentation:26+ somites, RNA in situ); (Pharyngula:Prim-5, RNA in situ); 1 more
- msna: (Segmentation:20-25 somites, RNA in situ); (Pharyngula:Prim-5, RNA in situ); 1 more
- msrb3: (Segmentation:20-25 somites, RNA in situ); (Segmentation:26+ somites, RNA in situ); 1 more
- mybpc3: (Segmentation:20-25 somites, RNA in situ); (Pharyngula:Prim-5, RNA in situ); 1 more
- myh6 (myosin, heavy chain 6, cardiac muscle, alpha): (Segmentation:20-25 somites, RNA in situ) PMID:23903195; (Segmentation:20-25 somites, RNA in situ) PMID:18718462; 12 more
- myh7: (Segmentation:20-25 somites, RNA in situ) PMID:18718462; (Segmentation:20-25 somites, RNA in situ) PMID:18267096; 11 more
- myh7l: (Segmentation:20-25 somites, RNA in situ); (Pharyngula:Prim-5, RNA in situ); 1 more
- myl7: (Segmentation:20-25 somites, RNA in situ) PMID:18267096; (Segmentation:20-25 somites, RNA in situ) PMID:15786591; 26 more
- ndr2: (Segmentation:20-25 somites, RNA in situ) PMID:25684355; (Segmentation:20-25 somites, RNA in situ) PMID:10903181; 1 more
- ndrg4: (Segmentation:20-25 somites, RNA in situ) PMID:18407257
- neurl1b: (Segmentation:26+ somites, RNA in situ); (Pharyngula:Prim-5, RNA in situ); 1 more
- nexn: (Pharyngula:Prim-5, RNA in situ); (Segmentation:20-25 somites, RNA in situ); 1 more
- nkx2-5: (Pharyngula:Prim-5, RNA in situ); (Segmentation:20-25 somites, RNA in situ) PMID:21338598; 12 more
- nppa: (Segmentation:26+ somites, RNA in situ); (Pharyngula:Prim-5, RNA in situ); 1 more
- p4ha2: (Segmentation:20-25 somites, RNA in situ); (Pharyngula:Prim-5, RNA in situ); 1 more
- palm1b: (Segmentation:20-25 somites, RNA in situ); (Pharyngula:Prim-5, RNA in situ); 1 more
- pcdh10a (protocadherin 10a): (Pharyngula:Prim-5, RNA in situ); (Segmentation:20-25 somites, RNA in situ); 1 more
- phlda2: (Pharyngula:Prim-5, RNA in situ); (Segmentation:26+ somites, RNA in situ); 1 more
- pitx2 (paired-like homeodomain 2): (Segmentation:20-25 somites, RNA in situ) PMID:10662647; (Segmentation:20-25 somites, RNA in situ) PMID:10903181; 2 more
- plekha7a: (Segmentation:20-25 somites, RNA in situ) PMID:21628396
- plp2b: (Pharyngula:Prim-5, RNA in situ); (Segmentation:20-25 somites, RNA in situ); 1 more
- podxl: (Segmentation:26+ somites, RNA in situ); (Segmentation:20-25 somites, RNA in situ); 1 more
- popdc1: (Segmentation:26+ somites, RNA in situ); (Segmentation:20-25 somites, RNA in situ); 1 more
- popdc2: (Segmentation:26+ somites, RNA in situ) PMID:22290329
- ppargc1b: (Segmentation:26+ somites, RNA in situ); (Segmentation:20-25 somites, RNA in situ); 1 more
- ppp1r13ba: (Segmentation:20-25 somites, RNA in situ); (Pharyngula:Prim-5, RNA in situ); 1 more
- prickle1a: (Pharyngula:Prim-5, RNA in situ); (Segmentation:20-25 somites, RNA in situ); 1 more
- ptprma: (Segmentation:26+ somites, RNA in situ); (Pharyngula:Prim-5, RNA in situ); 1 more
- pvrl2l: (Pharyngula:Prim-5, RNA in situ); (Segmentation:26+ somites, RNA in situ); 1 more
- qki2: (Pharyngula:Prim-5, RNA in situ); (Segmentation:20-25 somites, RNA in situ); 1 more
- raly: (Segmentation:20-25 somites, RNA in situ); (Pharyngula:Prim-5, RNA in situ); 1 more
- rap1b: (Segmentation:26+ somites, RNA in situ); (Pharyngula:Prim-5, RNA in situ); 1 more
- rbm24a: (Segmentation:20-25 somites, RNA in situ) PMID:39323318; (Segmentation:20-25 somites, RNA in situ) PMID:31814023; 1 more
- rbpms2a: (Pharyngula:Prim-5, RNA in situ); (Segmentation:20-25 somites, RNA in situ); 1 more
- rbpms2b: (Segmentation:26+ somites, RNA in situ); (Pharyngula:Prim-5, RNA in situ); 1 more
- rhoua: (Pharyngula:Prim-5, RNA in situ); (Segmentation:26+ somites, RNA in situ); 1 more
- rrad (Ras-related associated with diabetes): (Pharyngula:Prim-5, RNA in situ); (Segmentation:20-25 somites, RNA in situ); 1 more
- s1pr2: (Segmentation:20-25 somites, RNA in situ) PMID:25403653
- sb:cb492: (Pharyngula:Prim-5, RNA in situ); (Segmentation:26+ somites, RNA in situ); 1 more
- sb:eu783: (Segmentation:26+ somites, RNA in situ); (Segmentation:20-25 somites, RNA in situ); 1 more
- sgca: (Pharyngula:Prim-5, RNA in situ); (Segmentation:26+ somites, RNA in situ); 1 more
- si:dkey-204f11.66p: (Segmentation:20-25 somites, RNA in situ); (Segmentation:26+ somites, RNA in situ); 1 more
- slc16a3b: (Segmentation:20-25 somites, RNA in situ); (Segmentation:26+ somites, RNA in situ); 1 more
- slc6a6b: (Segmentation:26+ somites, RNA in situ) PMID:18407297; (Segmentation:20-25 somites, RNA in situ) PMID:18407297
- smad6a: (Segmentation:20-25 somites, RNA in situ) PMID:22247485
- smad6b: (Segmentation:26+ somites, RNA in situ); (Segmentation:20-25 somites, RNA in situ); 1 more
- smad9: (Segmentation:26+ somites, RNA in situ); (Pharyngula:Prim-5, RNA in situ); 1 more
- smtnl2: (Segmentation:20-25 somites, RNA in situ); (Pharyngula:Prim-5, RNA in situ); 1 more
- smyd1b: (Segmentation:26+ somites, RNA in situ) PMID:18231586; (Segmentation:20-25 somites, RNA in situ) PMID:22750409; 1 more
- smyhc1: (Segmentation:20-25 somites, RNA in situ); (Pharyngula:Prim-5, RNA in situ); 1 more
- spns2: (Segmentation:20-25 somites, RNA in situ) PMID:25403653
- spock3: (Segmentation:26+ somites, RNA in situ); (Pharyngula:Prim-5, RNA in situ); 1 more
- srfb: (Pharyngula:Prim-5, RNA in situ); (Segmentation:20-25 somites, RNA in situ); 1 more
- srlb: (Segmentation:26+ somites, RNA in situ); (Pharyngula:Prim-5, RNA in situ); 1 more
- st3gal8: (Segmentation:26+ somites, RNA in situ); (Segmentation:20-25 somites, RNA in situ); 1 more
- svila: (Pharyngula:Prim-5, RNA in situ); (Segmentation:20-25 somites, RNA in situ); 1 more
- synpo2lb: (Pharyngula:Prim-5, RNA in situ); (Segmentation:20-25 somites, RNA in situ) PMID:20215401; 2 more
- tbx20: (Segmentation:26+ somites, RNA in situ); (Segmentation:20-25 somites, RNA in situ) PMID:22750409; 2 more
- tbx5a: (Segmentation:26+ somites, RNA in situ) PMID:10664151; (Segmentation:26+ somites, RNA in situ); 4 more
- tbx5b: (Segmentation:20-25 somites, RNA in situ) PMID:19925885
- tdgf1: (Segmentation:20-25 somites, RNA in situ); (Segmentation:26+ somites, RNA in situ); 1 more
- tgfb3: (Segmentation:26+ somites, RNA in situ); (Pharyngula:Prim-5, RNA in situ); 1 more
- tie1: (Pharyngula:Prim-5, RNA in situ); (Segmentation:20-25 somites, RNA in situ); 1 more
- tmem88a: (Pharyngula:Prim-5, RNA in situ); (Segmentation:26+ somites, RNA in situ); 1 more
- tmsb4x: (Segmentation:20-25 somites, RNA in situ) PMID:24732964
- tnni1b: (Segmentation:20-25 somites, RNA in situ); (Segmentation:26+ somites, RNA in situ); 1 more
- tnnt2a: (Pharyngula:Prim-5, RNA in situ); (Segmentation:20-25 somites, RNA in situ); 1 more
- tpi1b: (Segmentation:26+ somites, RNA in situ); (Pharyngula:Prim-5, RNA in situ); 1 more
- tpm2: (Pharyngula:Prim-5, RNA in situ); (Segmentation:20-25 somites, RNA in situ); 1 more
- tpm4a: (Pharyngula:Prim-5, RNA in situ); (Segmentation:26+ somites, RNA in situ); 2 more
- tpm4b: (Segmentation:20-25 somites, RNA in situ); (Pharyngula:Prim-5, RNA in situ); 1 more
- trdn: (Pharyngula:Prim-5, RNA in situ); (Segmentation:26+ somites, RNA in situ); 1 more
- trim55b (tripartite motif containing 55b): (Segmentation:26+ somites, RNA in situ); (Pharyngula:Prim-5, RNA in situ); 1 more
- trim63a: (Segmentation:20-25 somites, RNA in situ); (Segmentation:26+ somites, RNA in situ); 1 more
- trim63b: (Segmentation:26+ somites, RNA in situ); (Pharyngula:Prim-5, RNA in situ); 1 more
- ttn.1: (Segmentation:20-25 somites, RNA in situ); (Segmentation:26+ somites, RNA in situ); 1 more
- ttn.2: (Pharyngula:Prim-5, RNA in situ); (Segmentation:26+ somites, RNA in situ); 1 more
- txlnba: (Segmentation:20-25 somites, RNA in situ); (Segmentation:26+ somites, RNA in situ); 1 more
- ucp2: (Segmentation:20-25 somites, RNA in situ); (Pharyngula:Prim-5, RNA in situ); 1 more
- ugt1b1: (Pharyngula:Prim-5, RNA in situ); (Segmentation:26+ somites, RNA in situ); 1 more
- unc45b: (Segmentation:26+ somites, RNA in situ); (Pharyngula:Prim-5, RNA in situ); 1 more
- vcana: (Segmentation:26+ somites, RNA in situ); (Pharyngula:Prim-5, RNA in situ); 1 more
- wnt11: (Pharyngula:Prim-5, RNA in situ); (Segmentation:20-25 somites, RNA in situ); 1 more
- xirp1: (Segmentation:20-25 somites, immunohistochemistry) PMID:22355335; (Segmentation:20-25 somites, RNA in situ); 2 more
- zgc:113625: (Segmentation:20-25 somites, RNA in situ); (Segmentation:26+ somites, RNA in situ); 1 more
- zgc:92429: (Pharyngula:Prim-5, RNA in situ); (Segmentation:26+ somites, RNA in situ); 1 more
- znf385b (zinc finger protein 385B): (Pharyngula:Prim-5, RNA in situ); (Segmentation:20-25 somites, RNA in situ); 1 more

Structure: heart rudiment
The migrating myocardial precursors of the heart rudiment form a cone like structure between 19.5 hpf and 22 hpf, and eventually telescope out into the primitive heart tube at 24hpf.
Identifier: ZFA:0000115
Synonyms: heart cone; rudimentary heart
Parent terms: is a anatomical entity; is a portion of tissue; part of cardiovascular system
